DGIdb Drug Targets 2026
Organism: Homo sapiens
Source: Harmonizome
Sets of proteins targeted by drugs by data aggregation

P2RY14 (MRS4458)
CYP1A2 (ETOFENAMATE)
GPR183 (7Β-HYDROXYCHOLESTEROL)
CYP2C9, CYP3A4 (ETHAVERINE)
SLC6A1 (NNC-711)
G6PD, TARDBP (EPIANDROSTERONE; A 3beta-hydroxy steroid that is (5alpha)-androstane substituted by a beta-hydroxy group at position 3 and an oxo group at position 17. (Chemical Entities of Biological Interest Ontology, CHEBI_541975))
P2RY2, P2RY4 (DIQUAFOSOL)
GCGR (NNC 92-1687)
GRIA1, GRIA4, GRIA3, GRIA2 (PIRACETAM)
HSP90AB1, HSP90AA1, TP53 (ALVESPIMYCIN)
PRKACA, ROCK1, ROCK2 (RIPASUDIL)
CD33 (ACTINIUM AC 225 LINTUZUMAB)
MMP13 (PF-152)
HRH1 (VAPITADINE)
PTGIR (FK-788)
TTR (TAFAMIDIS MEGLUMINE)
KCNN3, KCNN2, KCNN1 (LEI-DAB7)
GBA1 (AMBROXOL)
SMN2, SMN1, JAK2 (AG 1296)
GALR3, GALR1, GALR2 (M15)
PRKCZ, PRKCB, PRKCG, PRKCA, PRKCD (GÖ 6983)
CHRM5, CHRM4, CHRM2, CHRM3, CHRM1 (P-F-HHSID)
KLK6 (DKFZ‐251)
MC2R, MC1R (ASIP [90-132 (L89Y)])
HCRTR1, HCRTR2 (TCS 1102)
HTR1A, DRD2 (LP-211)
HPGD, CYP3A4 (ALTANSERIN)
MGMT (ONCOLYTIC HSV-1 G207)
CHRM5, CHRM4, CHRM2, CHRM3, CHRM1 (NNC 11-1607)
HSD17B10, CYP1A2 (SULMAZOLE)
